GO term: Rad51C-XRCC3 complex
Species: Schizosaccharomyces pombe
Database: Gene Ontology annotations
Description: A DNA recombinase mediator complex that contains the Rad51 paralogs RAD51C and XRCC3, or orthologs thereof.
Identifier: GO:0033065
Synonyms: CX3 complex; Rad55-Rad57 complex
Parent terms: is a DNA recombinase mediator complex; is a nuclear protein-containing complex
Aspect: cellular component
Evidence codes: IBA biological aspect of ancestor; NAS non-traceable author statement

Genes annotated directly (2):
- rad55 (DNA recombination mediator, RecA family ATPase Rad55/Rhp55): part of, IBA
- rad57 (DNA recombination mediator, RecA family ATPase Rad57/Rhp57): part of, NAS
